# histone H2AQ104 methyltransferase activity

Organism: Homo sapiens
Source: Gene Ontology annotations
Aspect: molecular function
Evidence codes: IBA biological aspect of ancestor; IDA direct assay

Catalysis of the reaction: L-glutamine(104)-[histone H2A] + S-adenosyl-L-methionine = N(5)-methyl-L-glutamine(104)-[histone H2A] + S-adenosyl-L-homocysteine + H+. Note that this corresponds to Q105 in yeast.

Genes annotated directly (2):
- FBL (fibrillarin rRNA 2'-O-methyltransferase): enables, IDA PMID:24352239; IDA PMID:30540930; IBA
- FBLL1 (fibrillarin like rRNA 2'-O-methyltransferase 1): enables, IBA

Identifier: GO:1990259
Synonyms: histone glutamine methylase activity; histone glutamine methyltransferase activity; histone-glutamine methyltransferase activity; histone-glutamine N-methyltransferase activity
Parent terms: is a protein-glutamine N-methyltransferase activity; is a histone H2A methyltransferase activity
